cell migration variant WBPhenotype:0000594
Caenorhabditis elegans, WormEnrichr library RNAi Phenotypes WormBase 2018

Set type: genes associated with a phenotype

Genes (42):
- pry-1 (Axin-like protein pry-1)
- snfc-5 (SWI/SNF Subunit INI1 DNA binding domain-containing protein)
- unc-93 (Putative potassium channel regulatory protein unc-93)
- tbx-33 (Putative T-box protein 33)
- pro-1 (Pre-rRNA-processing protein pro-1)
- let-526 (ARID domain-containing protein)
- lam-2 (Laminin-like protein lam-2)
- let-502 (Rho-associated protein kinase let-502)
- lin-39 (Homeobox protein lin-39)
- rho-1 (Ras-like GTP-binding protein rhoA)
- mig-5 (Segment polarity protein dishevelled homolog mig-5)
- ceh-20 (Homeobox protein ceh-20)
- unc-34 (VASP tetramerization domain-containing protein;VASP_tetra domain-containing protein;WH1 domain-containing protein)
- zfh-2 (Zinc Finger and Homeobox;Zinc finger homeobox protein 4;Zinc finger protein)
- nhr-67 (Nuclear hormone receptor family member nhr-67)
- arx-1 (Actin-related protein 3)
- unc-39 (Homeobox protein unc-39)
- ulp-2 (Ubiquitin-like protease 2;Ubiquitin-like protease family profile domain-containing protein)
- Y39E4B.6 (IK cytokine;Smad nuclear-interacting protein 1)
- dab-1 (PID domain-containing protein)
- ced-10 (Ras-related protein ced-10)
- lit-1 (Serine/threonine kinase NLK)
- Y53G8AM.6 (uncharacterized protein)
- cmd-1 (Calmodulin;EF-hand domain-containing protein)
- pop-1 (Protein pop-1)
- rac-2 (Ras-related protein rac-2)
- lam-1 (Laminin subunit beta-1)
- ect-2 (Protein ECT2)
- ceh-43 (Homeobox domain-containing protein;Homeobox protein ceh-43)
- sptf-3 (Specificity protein transcription factor 3)
- epi-1 (Laminin-like protein epi-1)
- mig-15 (Serine/threonine-protein kinase mig-15)
- pat-3 (Integrin beta pat-3)
- unc-73 (CRAL-TRIO domain-containing protein;DH domain-containing protein;Rho guanine nucleotide exchange factor 26;Triple functional domain protein)
- wip-1 (WH2 domain-containing protein)
- lam-3 (Laminin subunit alpha lam-3)
- mig-2 (Ras-related C3 botulinum toxin substrate 1;Signal recognition particle protein)
- lrp-2 (EGF-like domain-containing protein)
- lrp-1 (Low-density lipoprotein receptor-related protein)
- ten-1 (EGF-like domain-containing protein;Teneurin-1;Tox-GHH domain-containing protein)
- cdc-42 (Cell division control protein 42 homolog)
- unc-62 (Homeobox protein unc-62)
